CAL27
Homo sapiens, Harmonizome dataset CCLE Cell Line Gene CNV Profiles

Human tongue squamous cell carcinoma established from the poorly differentiated squamous cell carcinoma of the tongue removed from a 56-year-old man before treatment in 1982. (BRENDA Tissue and Enzyme Source Ontology, BTO_0000921)

Set type: cell line
Association: gene-cell line associations by copy number variation of gene across cell lines
Measurement: copy number variation by microarray

High copy number (1293):
ATP6V1A, KCNAB1-AS2, SLC33A1, KCNAB1-AS1, GMPS, SSR3, SLC66A1LP, PLCH1, PTX3, TIPARP-AS1, TIPARP, CCNL1, PA2G4P4, LINC00881, LINC00886, VEPH1, KCNAB1, LINC00880, MISO1, LEKR1, MBNL1-AS1, SUCNR1, MBNL1, AADAC, MIR4796,
UTRN, RPL23AP7, ZDHHC23, DRD3, ZNF80, QTRT2, CCDC191, GRAMD1C, MATN2, OR4K14, OR4K13, RNASE2, RNASE13, TPPP2, NDRG2, METTL17, SLC39A2, RNASE7, RNASE8, ARHGEF40, ANG, OR6S1, RNASE11, EDDM3A, EDDM3B,
RNASE12, TEP1, RNASE1, RNASE6, RNASE9, RNASE10, PNP, PIP4P1, APEX1, KLHL33, OSGEP, TSSC2, MIR568, TIGIT, ZBTB20-AS1, LOC285074, OR4K15, OR11G2, OR11H6, SNORD126, TTC5, RPPH1, CCNB1IP1, PARP2, OR11H4,
OR4K17, P2RX4, RNASE4, NAT10, ABTB2, OR4N5, ELF5, CAT, MIR1237, RPS6KA4, TRMT112, CCDC88B, PRDX5, CADM2-AS2, GPR137, KCNK4, CATSPERZ, ESRRA, EXOC6B, RAG1, RAG2, TRAF6, IFTAP, COMMD9, PRR5L,
MIR5688, OR4L1, FLRT1, FERMT3, TRPT1, BAD, PLCB3, PPP1R14B, FKBP2, NUDT22, VEGFB, DNAJC4, SNURF, RYR3, SLC22A12, SLC22A11, MIR3973, LDLRAD3, EHF, ARAP2, DTHD1, MIR4801, RASGRP2, SHISA3, PHOX2B,
PDS5A, LOC401127, LIAS, SMIM14, UGDH, RPL9, UGDH-AS1, STIP1, NPAP1, PWRN1, NRXN2, RRN3P3, LIMCH1, BEND4, KLHDC4, FJX1, TRIM44, PAMR1, SF1, PYGM, MEN1, MAP4K2, RNASE2CP, RNASE3, MACROD1,
PTTG2, TMEM156, WDR19, KLHL5, MIR574, RFC1, FAM114A1, KLB, UCHL1, PGCKA1, ZFTA, SPINDOC, NPIPB5, SMG1P1, OTOAP1, TMEM33, SLC30A9, DCAF4L1, TFRC, LOC642929, CADM2, NAA40, RELL1, COX8A, LOC344967,
CDC42BPG, MIR192, MIR194-2, GRXCR1, TBC1D1, KLF3-AS1, KLF3, TLR10, TLR1, TLR6, ATP8A1, UBE2K, PGM2, SNRPN, MARK2, RCOR2, RTN3, SLC17A6, FANCF, ANO5, N4BP2, RBM47, MIR4802, NSUN7, RHOH,
CHRNA9, MIR1343, APIP, GPHA2, PPP2R5B, GUF1, GNPDA2, YIPF7, EHD1, APBB2, UPK3B, ATL3, PRR5, LOC100130849, CD44, SLC1A2, PDHX, ATG2A, ARL2, MAJIN, SNX15, ARL2-SNX15, SAC3D1, NAALADL1, BATF2,
TM7SF2, MRPL49, ZNHIT2, SYVN1, FAU, CDCA5, VPS51, ZFPL1, CATSPERH, CAPN1, SPDYC, SVIP, CCDC179, GAS2, SLC22A20P, ACTG1P4, AMY2B, NDN, OTUB1, MAGEL2, LRRC42, TMEM252, PRKACG, PABIR1, FXN,
KCTD8, RASA4CP, SPDYE1, MIR204, MIR4489, RELA, SIPA1, MIR4690, PCNX3, NEUROD6, STARD3NL, AOAH-IT1, MIR1200, AOAH, HERPUD2, DKFZp434L192, SMC5-DT, CFAP95-DT, MKRN3, MIR4508, CFAP95, PTAR1, SLC25A45, TIGD3, DPF2,
BANCR, ADCYAP1R1, AQP1, GHRHR, PGM5-AS1, CEMIP2, GARS1, LOC401320, MAMDC2-AS1, GGCT, C9orf57, MATCAP2, NOD1, ANLN, GDA, RNU6-16P, DKFZP586I1420, INMT, CRHR2, EEPD1, POLA2, GPR141, SFRP4, EPDR1, NME8,
PPP1R17, VPS41, CFAP144P1, SEPTIN7, DPY19L2P1, LOC650226, PRR15, FKBP14, MTURN, PLEKHA8, KLF9, SMC5, PCNP, TRMT10C, MIR550A1, MIR550B1, SCRN1, CDC42EP2, MAMDC2, ZNRF2, FRMD8, INMT-MINDY4, MINDY4, ENTREP1, ITPRID1,
FSHB, ABHD17B, LINC00882, C9orf85, ZFAND5, LOC401324, DPY19L1, MIR610, KIF18A, PWRN2, MIR550A2, MIR550B2, LINC00997, ZNRF2P1, LSM5, NPSR1-AS1, LOC100130673, MAP3K11, NPSR1, AVL9, CCDC54, ZBTB11-AS1, ZBTB11, RPL24, AMPH,
SNX32, OVOL1, ELMO1, ZNRD2, ZNRD2-DT, FAM89B, PHKG1, SUMF2, LOC100506497, TRIL, WIPF3, PGM5, NEAT1, JAZF1-AS1, RASEF, PDCL3P4, DPY19L1P1, MPLKIP, LNP1, MUS81, CFL1, CTSW, EFEMP2, CCDC85B, FIBP,
FOSL1, CEP97, LINC00957, NXPE3, AEBP1, MIR4649, POLM, MYL7, DBNL, YKT6, PGAM2, POLD2, GCK, LOC100506895, CDK13, POU6F2-AS1, TRPM3, RNASEH2C, KAT5, CPVL, RFK, RPSAP9, STK17A, YAE1, LOC646999,
RALA, MIR3943, CDC50CP, TMC1, COL8A1, PSMA2, C7orf25, MRPL32, LINC00265, ARL14EP, PURB, MIR4657, TBX20, BDNF, OGDH, SNORA9, SNHG15, MYO1G, SNORA5A, SNORA5C, SNORA5B, KCNK7, EHBP1L1, NFKBIZ, KCNA4,
LOC152225, PDE1C, NT5C3A, TLE4, RP9P, AP5B1, ALDH1A1, TMED4, DDX56, COA1, NPC1L1, CHCHD2, NUPR2, SNORA15, CCT6A, NIPSNAP2, PSPH, SEPTIN14, MRPS17, ZNF713, KBTBD2, MIR612, GOLGA8S, MIR548AU, TOMM70,
CAMK2B, EIF3M, HOXA2, HOXA1, HOTAIRM1, WHAMMP1, C11orf68, DRAP1, ARB2BP, NMRK1, IMPG2, SENP7, C9orf153, WT1-AS, OSTF1, TUT7, ISCA1, LUZP2, FOXB2, CST6, BANF1, EIF1AD, CATSPER1, BLVRA, MRPS24,
URGCP-MRPS24, URGCP, TSPEAR, TAX1BP1, UBQLN1, SART1, IDNK, TLE1, C9orf40, CARNMT1, JAZF1, MPPED2, UBE2D4, POLR2J4, PSAT1, PPIA, H2AZ2, NACAD, FASTKD4, RAMP3, ZMIZ2, MIR148A, ZPLD1, CREB5, VPS13A-AS1,
GLI3, BMPER, CHN2, GCNT1, MIR3921, RORB, FKBP9P1, RP9, SNX10, CBX3, KIAA0087, NPY, ALCAM, HNRNPA2B1, VPS13A, LOC441204, INHBA-AS1, LINC02860, INHBA, NFE2L3, RCN1, PCA3, NIT2, EYS, HOXA13,
HOXA11, HOXA11-AS, HOTTIP, SKAP2, HOXA10, HOXA7, HOXA6, HOXA5, HOXA4, HOXA3, HOXA9, HOXA10-HOXA9, HOXA-AS3, MIR196B, HOXA10-AS, TMEM45A, SEPTIN7P2, RNY5, ADCY1, OSBPL3, GSDME, IGFBP3, IGFBP1, PRUNE2, PALS2,
WT1, GTPBP8, DNAJC24, IMMP1L, TBC1D23, PAX6, TSGA10IP, DCDC1, NUP42, CDC14C, GNA14, FAM106C, LARGE1, SPATA31D5P, SPATA31D4, SPATA31D3, SPATA31D1, LIN7C, BDNF-AS, METTL15, CCM2, TRPM6, DUBR, CLK2P1, FAM221A,
CCDC126, FKBP9, RPS2P32, TRA2A, GPNMB, MALSU1, LTBP3, AGTPBP1, IGF2BP3, ABI3BP, CBLB, MIR550A3, DPY19L2P3, ZNRF2P2, CYCS, NPVF, SPMIP4, NUDCD3, PRPS1L1, SNX13, PIP5K1B, PAX6-AS1, EVX1, LOC100506178, IL6,
CCDC73, PRRG4, SIDT1, MIR4446, SPICE1, TOMM7, LINC02902, CFAP44-AS1, CFAP44, RMP64, VWC2, USP32P1, CIP2A, HIBADH, LOC440173, LOC494127, GAS1, LINC02872, LOC100506834, ELP4, SNORD93, NECTIN3, NECTIN3-AS1, LINC00525, GAL3ST3,
SF3B2, HNRNPK, QNG1, RMI1, MIR7-1, HYCC1, GOLM1, GKAP1, CMSS1, FILIP1L, SCYL1, SP4, PKD1L1-AS1, RPL23P8, CTSL3P, SP8, HECW1, CCDC34, LGR4, CTSL, CCDC144A, ABCB5, FRMD3, MALAT1, TMEM196,
PLCXD2, ZBED2, FERD3L, RETNLB, HHLA2, TRAT1, LOC646762, MYH15, CD96, DAPK1, MIR567, C3orf52, GCSAM, PRR5-ARHGAP8, OR5H14, OR5AC2, OR5H1, LINC00635, OR5H15, CDCA7L, GABRR3, IFT57, TAGLN3, ABHD10, TMPRSS7,
SLC28A3, NAA50, USF3, SLC9C1, PHLDB2, CD200R1L, CD200R1, TNS3, FLJ20518, LINC01205, DPPA4, PCSK5, NAA35, ANXA1, ZPBP, SUN3, TWIST1, MACC1-AS1, LOC389765, SPMIP7, C7orf57, HUS1, KLHL7, MACC1, OR5H6,
SLC35A5, SPATA31E1, CTSLP8, LOC392364, MIR3074, MIR24-1, MIR27B, MIR23B, RAPGEF5, CEP78, ARL6, LINC01501, POLR1F, MIR3146, DIRAS2, DZIP3, GUCA1C, SPIN1, MUC15, BTLA, CD248, CD200, LINC00636, OR5K1, SLC5A12,
CLDND1, GPR15, OR5K2, UPP1, CPOX, KLC2, RAB1B, S1PR3, BOC, IER5L, MIR4290, CD47, LOC286238, NXNL2, MIR4289, SH3GLB2, LOC286370, DOLPP1, CRAT, MIGA2, PTPA, ST3GAL6-AS1, QSER1, BBS9, KLHL7-DT,
COXFA4, CCDC80, C9orf50, NTMT1, ASB6, LINC00488, C3orf85, DPPA2, BRINP1, PKD1L1, BBX, RIOX2, CRYBG3, SPATA31C2, BBOX1, ITGB8, CKS2, MIR3153, SECISBP2, CDK20, SHC3, OR5K4, FIGNL1, IKZF1, OR5H2,
ATG3, OR5K3, FIBIN, DNAH11, FANCC, IARS1, NFIL3, VOPP1, MIR3910-1, MIR3910-2, LINC00475, LANCL2, LOC100128076, NTRK2, RIN1, B3GNT1, BRMS1, SLC29A2, SPTLC1, UNQ6494, LOC100129316, MIOS, RPA3, YIF1A, CNIH2,
TMEM151A, SNORA84, MIR3651, PACS1, AUH, UMAD1, CRPPA-AS1, LINC00963, DOLK, LMO2, NUP188, DEPDC7, ST3GAL6, C9orf78, TOR1A, TOR1B, FNBP1, VSTM2A-OT1, VSTM2A, NOL8, BZW2, STK31, NUTM2G, LINC02913, SCIN,
OMD, SEMA4D, GADD45G, TGFBR1, ALG2, SEC61B, DDC-AS1, DDC, ARL4A, COL15A1, ANP32B, TMEM106B, ABCA13, RAB14, C5, TLR4, PTGES, C1GALT1, PER3P1, GPR107, NCS1, PRRX2, LOC100272217, MEOX2, ASS1,
ZNF462, PPP3R2, RNF20, TSPAN13, ZER1, ZDHHC12, LOC100506100, SPOUT1, ENDOG, PHYHD1, LRRC8A, TBC1D13, C11orf91, SET, PKN3, CD59, DCBLD2, OR11H2, GLCCI1, SOSTDC1, ANKMY2, SNORA70C, AHR, PHF14, TDRD7,
TMOD1, MIR4670, LOC286359, KIF27, MIR147A, TARP, TMEM38B, POM121L12, MIR3147, GALNT12, CSTF3-DT, ZNF479, GUSBP10, ICA1, TRIM32, CNTRL, FBXW2, LOC100288842, STOM, HEMGN, TRMO, PSMD5, GSN, TRIM14, NANS,
CUTALP, FOXE1, PHF19, STEAP1B, ZNF510, XPA, NCBP1, PGAP4, DYNC2I2, AGR2, SPTAN1, ATP6V1G1, WHRN, GLE1, NPAS4, MRPL11, SLC71A3P, LOC100128361, ANKRD19P, BICD2, FBXO3, IPPK, EXOSC2, HDAC9, GRIN3A,
PRDM12, ODF2, LOC441454, KYAT1, SLC27A4, TCP11L1, LINC00294, COL28A1, LRRC72, TSTD2, C9orf152, CTSV, ANKS6, GAS2L1P2, TMEFF1, CAVIN4, CCDC180, PALM2AKAP2, TRAF1, ROR2, LOC100131257, TAL2, FKTN, MEGF9, CDK5RAP2,
OR1L4, MSANTD3, SLC31A2, OR1B1, OR1L3, OR1Q1, FKBP15, PTGS1, KIF12, AMBP, ZNF618, ZNF484, MRRF, AOPEP, SMC2, GGTA1P, BAAT, ZNF189, MRPL50, ALDOB, AK1, MIR4672, ST6GALNAC6, WNK2, TMEM268,
RAD23B, ASPN, CSTF3, FGD3, NXPH1, CRPPA, NINJ1, SUSD3, KLF4, CARD19, COBL, OR1L1, ZNF716, KIAA1549L, AGR3, AKNA, HABP4, THSD7A, GRB10, OGN, FBP1, FBP2, MIR455, OR1J4, OR1J2,
OR1J1, OR1L8, OR1N2, OR1N1, FUBP3, ASTN2-AS1, ZNF782, LOC100132781, RPL12, SNORA65, STX17, ERP44, MIR219A2, MIR219B, CERCAM, URM1, TXNDC8, MIR2278, RALGDS, OBP2B, GBGT1, GTF3C5, PIP5KL1, ABO, ST6GALNAC4,
GFI1B, TBC1D2, VWDE, TSC1, LINC00474, CORO2A, SUGT1P4-STRA6LP-CCDC180, LOC100499484, ZDHHC24, CCDC87, TNFSF8, ZFP37, MSANTD3-TMEFF1, DGKB, SUGCT, TEX10, MIR32, ABITRAM, CAPRIN1, GTF3C4, POLE3, ALAD, HDHD3, CTNNAL1, RPL7A,
ADAMTS13, SURF1, SURF2, SURF4, MED22, SNORD36A, SNORD36C, SNORD36B, STKLD1, SNORD24, REXO4, BSPRY, PRPF4, RNF183, FAM120AOS, RGS3, C9orf43, MIR4291, ACTN3, CTSF, OR13C8, WDR31, ORM2, OR5C1, OR1K1,
OR4K1, OR1L6, MIR601, CRB2, OR4K5, TNC, OR4M1, OR4Q3, CDC26, FAM120A2P, LHX6, DAB2IP, STX17-AS1, RBM18, SLC31A1, OR13C4, OR4K2, LOC441455, OR13C3, OR13F1, COQ4, TRUB2, PRXL2C, OR4N2, PLPPR1,
LOC100505478, SEC61G, LHX2, RBM4B, PTPN3, CDC14B, ZNF367, OR13D1, LOC286367, OR13C9, NIPSNAP3A, NIPSNAP3B, ZNF79, ANO3, LRSAM1, TNFSF15, COL27A1, MIR181B2, MIR181A2, RABEPK, PPP6C, RBM14, RBM4, CCS, SPACA9,
LOC158434, RBM14-RBM4, DPM2, FAM163B, SCAI, MYMK, CACFD1, SLC2A6, ADAMTSL2, MIR181A2HG, GOLGA1, ACTL7B, ACTL7A, SLC35D2, BBS1, ELP1, FSD1L, ECM2, HSD17B3, FAM120A, FRRS1L, TMEM245, ZBTB34, TTF1, DDX31,
BARHL1, SURF6, MED27, DELEC1, TXN, SNORD90, PDCL, RC3H2, ZBTB26, MIR600HG, ZBTB6, MIR600, STRBP, GPR21, RABGAP1, CYLC2, MIR4478, PELI3, MVB12B, SLC2A8, NRON, GARNL3, NUTM2F, TTLL11, SPTBN2,
HIPK3, NIBAN2, ZNF169, SLC46A2, CFAP77, MORC1, BARX1, EGFR-AS1, EPB41L4B, ATRAID, LPAR1, OLFML2A, ADGRD2, NR5A1, LOC100129034, PSMB7, PTPDC1, LINC00092, LOC100507346, LMX1B, GABBR2, MUSK, PAPPA, MIR2861, CDK9,
MIR3960, LOC158435, PBX3, ENG, FPGS, CFAP157, PTRH1, TTC16, SH2D3C, TOR2A, AK8, DBH, TJP2, ARPC5L, RPL35, HSPA5, ZBTB43, EEIG1, UCK1, SETX, FAM225B, NTNG2, FAM225A, LINC00879, MORN5,
SPATA31A6, DPP3, PTGES2-DT, PTGES2, SWI5, GOLGA2, MIR199B, MIR3154, DNM1, MIRLET7F1, MIRLET7A1, MIRLET7D, LINC02603, FIBCD1, SLC25A25-AS1, MIR4669, HSDL2, OR2K2, BBLN, LCN2, CIZ1, CAD, WDR38, NAIF1, EGFR,
NEK6, ERCC6L2-AS1, RAPGEF1, SLC25A25, MIR3911, SVEP1, QRFP, TFG, SARDH, LOC100132077, INIP, INVS, AIF1L, RCE1, LRFN4, PHF2, NR6A1, NDUFA8, ZNF483, GNG10, NR4A3, DNAJC25, DNAJC25-GNG10, LRRC37A5P, SNX30,
ANGPTL2, PLPP7, MAPKAP1, LOC401557, ERCC6L2, ABCA1, KIAA1958, FCN2, FCN1, MIR3689D2, MIR3689D1, MIR3689C, MIR3689B, MIR3689A, MIR3689F, MIR3689E, AP5Z1, MIR4656

Low copy number (924):
FAIM2, SLC20A2, LINC00606, TTC39B, CCDC60, PTPRT, MAMLD1, TARM1, SETBP1, ADGRV1, GBE1, COL26A1, WDR7, CTSLP2, STXBP6, GATA6, LIN52, ROCK1, OSTC, GAR1, MIR577, UGT8, RRH, NAALADL2, PEBP4,
PITX2, ENPEP, SMARCA5, GUSBP5, MIR1973, NOAZFP, IL15, DCUN1D4, SGCB, SPATA18, LRRC66, UBA6-DT, GNRHR, UBA6, LINC01061, CFI, C4orf51, MMAA, HERC5, HERC6, PIGY, PYURF, FAM13A-AS1, NAP1L5, SPP1,
SRD5A3-AS1, SRD5A3, ETNPPL, RPL34, SNHG8, SNORA24, NDST3, PCDH18, LEF1-AS1, LRIT3, GYPA, SMIM43, PP12613, ANXA5, TRAM1L1, USP38, UGT2B11, C4orf33, GC, ELMOD2, UCP1, CLGN, YTHDC1, AMBN, JADE1,
HHIP, HHIP-AS1, TMEM165, GYPE, TMPRSS11A, STAP1, UGT2B4, CYP2U1, SGMS2, FDCSP, ODAM, MUC7, ABCE1, PKD2, HSP90AB3P, LOC645513, USP46, LNX1-AS1, EPHA5-AS1, SEC24B-AS1, PDCL2, NMU, RASL11B, IBSP, DMP1,
NUDT9, NPNT, HSD17B11, AIMP1, FAM241A, TIFA, AP1AR, MYOZ2, CCNA2, EXOSC9, LINC01095, MIR1243, CEP170P1, METTL14, LSM6, ARLN, FABP2, ANKRD50, CTAGE1, NKX6-1, FAT4, MIR2054, WDFY3-AS2, TMPRSS11GP, PLK4,
HSPA4L, SLC25A31, INTU, TMPRSS11BNL, TMPRSS11B, FTLP10, LINC00616, SLC7A11-AS1, DCK, SCOC-AS1, SCOC, NOCT, UTP3, ENAM, JCHAIN, ARSJ, LINC01216, GPRIN3, TIGD2, CASP6, PLA2G12A, CLOCK, HADH, MFSD8, ABHD18,
UGT2A3, CABS1, CISD2, PPP3CA-DT, CSN2, CSN1S1, SULT1B1, PRR27, HTN1, STATH, HTN3, CSN1S2BP, TBC1D9, OPRPN, OTUD4, PPM1K, ALB, HERC3, CXCL1, CXCL5, PF4, PPBP, CXCL6, CXCL8, CXCL3,
PPBPP2, ERVMER34-1, LINC01618, LOC728040, SETD7, AFP, RPL21P44, RNU6-35P, SNORA26, DANCR, MIR4449, MAD2L1, PRSS12, POU4F2, MEPE, DSPP, SPARCL1, TMPRSS11D, KLHL8, HSD17B13, GIMD1, NEUROG2, MIR302A, MIR302D, MIR302C,
MIR367, MIR302B, LARP7, LOC441025, PCDH10, DNAJB14, LAMTOR3, LOC256880, H2AZ1, DDIT4L, DAPP1, MTTP, ADH7, TRMT10A, C4orf17, NUDT6, FGF2, CDS1, CETN4P, BBS12, IL21, GYPB, IL2, GK2, NAA11,
DAZL, BBS7, DPH3, OXNAD1, CENPE, SLC7A11, GRSF1, MIR3684, EIF4E, METAP1, SPRY1, LINC01091, ADH1B, PAPSS1, EPGN, BDH2, SLC39A8, SULT1E1, ANAPC10, CENPC, CSN1S2AP, ALLC, LNX1-AS2, COX18, PF4V1,
CXCL2, SMAD1, INTS12, CEP135, RAB33B, FIP1L1, MIR4451, TECRL, CRACD, CHIC2, DUX4L7, SEC24B, TNIP3, PRDM5, PDE5A, MIR5705, PDGFRA, USP53, ZGRF1, ADH1A, PCNAP1, ADH5, ADH4, FREM3, AREG,
SOWAHB, MIR3714, BLTP1, PAQR3, PLCL2, BMP2K, SLC4A4, MMRN1, SNCA-AS1, CXXC4, SLC14A2, SLC9B2, SLC9B1, MGARP, NDUFC1, AFM, TACR3, PPAT, AASDH, PAICS, ARL9, MIR563, NOA1, POLR2B, GSX2,
SPINK2, TTC29, LOC100506746, C4orf36, SLC10A6, CDKL2, UGT2B7, LEF1, DAZ2, RCHY1, THAP6, ODAPH, OXSM, LINC00692, NGLY1, CXCL10, CXCL9, CXCL11, PPEF2, SDAD1, NAAA, PGRMC2, GOLGA6L6, ADH6, GOLGA8CP,
ART3, NUP54, STBD1, WDFY3, BTC, SCARB2, EREG, CCNG2, MRPL1, PRDM8, FGD5-AS1, MRPS25, ADAD1, ANXA3, MOB1B, BORCS5, AMTN, MANBA, MCUB, LARP1B, DKK2, CSN3, COL25A1, SEPTIN14P20, RASSF6,
GSTCD, EXOC1, MIR4270, KDR, REST, NDST4, MIR4450, METTL6, SH3BP5-AS1, COL6A4P1, CAPN7, MIR4442, TOP2B, EGF, NR1D2, USO1, ANKRD28, LINC00691, ALPK1, SYT14P1, LOC100507053, PARM1, VENTXP7, HOPX, CCNI,
SEPTIN11, CNOT6L, HPSE, COQ2, BMP3, ENOPH1, HNRNPDL, TMEM150C, LINC00575, RASGEF1B, LINC00989, PAWR, PCAT4, FGF5, NR2C2, SGO1-AS1, SGO1, NPFFR2, NBEAP1, PP2D1, ELF2, SATB1, NFKB1, SNCA, RNF150,
RPL34-DT, RNU6-34P, RNU6-33P, UGT2A2, PDHA2, TBCK, LNX1, LOC644145, COLQ, LINC01193, EMCN, HACL1, G3BP2, NDNF, EAF1, THRB-AS1, SYNPO2, MIR4792, LOC550113, GAB1, PABPC4L, STPG2, PLAC8, PRKG2, MIR575,
RBSN, NWD2, HELQ, MRPS18C, GPAT3, ABRAXAS1, ANTXR2, RUFY3, FGD5, LINC01094, LOC646214, RAB5A, LINC00499, MIR4791, PRSS45P, SCLT1, UBE2D3, TMEM132C, ADH1C, UGT2A1, SPMAP2L, RPL32, SNORA7A, TMEM40, PRMT9,
ANKRD17, EPHA5, BTD, CTNNA3, PTH1R, EDNRA, MIR885, PRSS42P, CCDC174, ARHGEF38-IT1, SMR3A, SH3BP5, TET2, GRIP2, RFTN1, FAM47E-STBD1, SMR3B, CXCL13, COPS4, THAP9, SEC31A, THAP9-AS1, NKIRAS1, RPL15, HERC2P3,
LSM3, HDAC11, EFHB, XPC, LOC339862, FAM13A, NRADDP, CCDC12, PPP3CA, BRK1, FANCD2OS, CIDECP1, EMC3, LOC401052, FANCD2, CAMK1, OGG1, BRPF1, MTHFD2L, TADA3, ARPC4, CPNE9, CRELD1, PRRT3-AS1, JAGN1,
PRRT3, CIDEC, IL17RE, VHL, TMEM184C, SMARCAD1, ATOH1, IGFBP7, MYL3, MAB21L2, GHRLOS, GHRL, LINC00852, MIR548T, AFF1, FAM194C, SHROOM3, NPY2R, KAT2B, MIR4799, TMPRSS11F, SLC10A7, CHCHD4, PLRG1, BMPR1B,
LOC340017, FGG, FGA, UBE2E1, NUP210, RAP1GDS1, CAV3, BANK1, KCNH8, NBEAL2, CAND2, RPUSD3, LHFPL4, IL17RC, MTMR14, CCK, SNORD73A, KIF9, PRSS48, EIF1B, SEC13, SLC22A13, MAP9, OXSR1, FGD5P1,
SFRP2, CAMP, MIR4443, TLR2, RNF175, CDC25A, SPINK8, NME6, FAM47E, ZNF589, TREX1, TMA7, ATRIP, CCDC51, PLXNB1, FGB, LRAT, RBM46, SNORA62, RPSA, SNORA6, CSRNP1, TIMP4, MOBP, XIRP1,
CCR8, ACVR2B-AS1, WDR48, GORASP1, CSPG5, PTPN23, GRIA2, TMEM43, NAF1, WNT7A, MIR3688-2, MIR3688-1, ARPC4-TTLL3, TTLL3, RPS3A, HIGD1A, SH3D19, RPL14, ZNF621, ZNF620, ZNF619, GLRB, ACVR2B, TATDN2, C4orf46,
ETFDH, PPID, PDGFC, RAD18, EOMES, TPRXL, KRABD1, CYP8B1, ASIC5, LINC00620, TDO2, GUCY1B1, SLC25A38, TTC21A, SSUH2, MIR4793, TUBB8, UCN2, SHISA5, APEH, MST1, ANXA2P1, IP6K2, SS18L2, ELP6,
ZBTB47, NKTR, ACKR2, NDUFAF3, DALRD3, MIR425, MIR191, IMPDH2, WDR6, P4HTM, KLHL18, AFG2A, SETD2, MIR4741, RXFP1, RBBP8, LINC00312, KIT, ZNF827, TAMM41, THUMPD3-AS1, TMEM144, SUSD5, TIGD4, SETD5,
CDHR4, GMPPB, AMIGO3, RNF123, INKA1, MIR5193, UBA7, MST1R, MON1A, CAMKV, PDLIM5, LRRC3B, KIF9-AS1, ENTPD3, SRP72, GPR62, ACY1, PARP3, ABHD14A, RPL29, PCBP4, ABHD14B, RRP9, MANF, RBM15B,
IQCF1, ABHD14A-ACY1, IQCF5, LIN54, IQCF2, CCDC13-AS1, KLHL40, CCDC13, MKRN2OS, TSEN2, AZI2, CMC1, SLC25A20, LYZL4, PRKAR2A, MIR1226, MIR711, COL7A1, ZNF662, UQCRC1, SYT15, XCR1, FBXW12, CHEK2P2, GASK1B,
LINC00696, POMGNT2, HNRNPD, GPRIN2, CX3CR1, MIR128-2, BSN-DT, BSN, LINC00960, FRG2C, TMEM89, SLC26A6, CELSR3, POC1A, OXTR, SEC22C, MAML3, PDCD6IP, FNIP2, UBP1, TRAIP, MND1, TRIM2, FHIP1A, SCFD2,
RAPGEF2, TMPPE, THUMPD3, MIR1324, FBXL2, EPM2AIP1, QARS, CIMIP7, GPD1L, IP6K1, SCN10A, MKRN2, SCN11A, TKTL2, RBM5-AS1, RBM5, TMA16, IFRD2, NAA80, HYAL3, DCAF1, IQCF6, IQCF4P, IQCF3, GRM2,
GNAI2, LSMEM2, SEMA3B, DCLK3, CXCR6, SLC6A6, EXOG, EIF1B-AS1, ARIH2OS, MIRLET7G, THRB, TWF2, TLR9, ALAS1, PPM1M, ARIH2, DHX30, DUSP7, TRPC3, SNRK-AS1, IGFBP7-AS1, SNRK, ABHD5, CCR1, PFKFB4,
FHDC1, ZNF445, TCAIM, ZNF35, ZNF660, ZNF197, KIAA1143, ZNF502, ZNF501, ZKSCAN7, CRTAP, DYNC1LI1, CMTM6, USP19, ZNF860, LAMB2, CCDC71, KLHDC8B, LAMB2P1, MIR3140, CCR9, QRICH1, ENTPD3-AS1, IHO1, GNAT1,
SLC38A3, SEMA3F, STIMATE, MUSTN1, STIMATE-MUSTN1, HYAL2, TUSC2, TRANK1, NICN1, HHATL, NPRL2, ZMYND10, TMEM115, CYB561D2, TCTA, AMT, RASSF1, GPX1, EXOSC7, CDCP1, CLEC3B, MIR4453HG, MIR4453, CCR3, NEK10,
ADAMTS3, CCR2, CCR5, GASK1A, CCRL2, RAD54L2, DCHS2, NCKIPSD, TMEM158, SHLD2P3, CCR4, SMARCC1, LZTFL1, SLC6A1-AS1, CMTM8, NPY1R, HRH1, MIR138-1, SLC22A14, MIR564, TMEM42, TGM4, C3orf62, MIR4271, KIF15,
DAG1, CNOT10, SNORD19B, SNORD69, SNORD19, APRG1, STT3B, SPCS1, NEK4, NPY5R, CRIPTO, SLC4A7, CCZ1B, HYAL1, TEX264, HEMK1, C3orf18, ALS2CL, PRSS50, LOC100132146, ATP2B2, LIMD1-AS1, LIMD1, MIR4787, PRSS46P,
RBM6, GLYCTK, MIR135A1, LRRC2, KAT6A, SLC6A20, ANP32CP, LARS2-AS1, ARCN1, WNT5A, COLEC12, RTP3, POLR1HASP, ITGB1, SEMA3G, TNNC1, LMCD1, UBE2E2, TMEM131L, TOPAZ1, ITIH1, GLT8D1, GNL3, ARHGEF38, DKK4,
SACM1L, VDAC3, OSBPL10-AS1, ARFIP1, GOLGA4, UQCC5, NT5DC2, HPGDS, NISCH, CISH, TMEM154, STAB1, ACTR8, SELENOK, PPA2, TMIE, STAC, USP4, ZDHHC3, ZCWPW2, MIR4492, UPK2, LRTM1, TTC36
